# Peroneal muscle atrophy

Organism: Homo sapiens
Source: DisGeNET, all sources
Class: Disease or Syndrome

Score 0.1 to 0.3 (8):
DES, GJB1, HINT1, LMNA, TTN, DYSF, WASHC5, TRPV4

Score below 0.1, mostly text-mined (2):
MAD2L1BP, KIF1B

UMLS: C1389118
